# chemical compound accumulation: abnormal (alpha-amino acid) (part 2 of 7)

Organism: Saccharomyces cerevisiae S288C
Source: Saccharomyces Genome Database phenotype annotations

Genes whose perturbation gives this phenotype, continued:
- MUD2: null, systematic mutation set, Significantly altered free amino acid profile (X^2- test p < 0.01), showing 1 simultaneous amino aci PMID:27693354
- SND1: null, systematic mutation set, Significantly altered free amino acid profile (X^2- test p < 0.01) PMID:27693354
- NVJ1: null, systematic mutation set, Significantly altered free amino acid profile (X^2- test p < 0.01) PMID:27693354
- DDP1: null, systematic mutation set, Significantly altered free amino acid profile (X^2- test p < 0.01) PMID:27693354
- REF2: null, systematic mutation set, Significantly altered free amino acid profile (X^2- test adjusted p < 0.01), showing 3 simultaneous  PMID:27693354
- YOR012W: null, systematic mutation set, Significantly altered free amino acid profile (X^2- test p < 0.01), showing 1 simultaneous amino aci PMID:27693354
- RPL27B: null, systematic mutation set, Significantly altered free amino acid profile (X^2- test p < 0.01) PMID:27693354
- RSM19: null, systematic mutation set, Significantly altered free amino acid profile (X^2- test adjusted p < 0.01), showing 3 simultaneous  PMID:27693354
- CCZ1: null, systematic mutation set, Significantly altered free amino acid profile (X^2- test adjusted p < 0.01), showing 5 simultaneous  PMID:27693354
- GDS1: null, systematic mutation set, Significantly altered free amino acid profile (X^2- test p < 0.01) PMID:27693354
- PDR5: null, systematic mutation set, Significantly altered free amino acid profile (X^2- test p < 0.01) PMID:27693354
- RPL31A: null, systematic mutation set, Significantly altered free amino acid profile (X^2- test adjusted p < 0.01), showing 4 simultaneous  PMID:27693354
- YNL266W: null, systematic mutation set, Significantly altered free amino acid profile (X^2- test p < 0.01) PMID:27693354
- CIT1: null, systematic mutation set, Significantly altered free amino acid profile (X^2- test adjusted p < 0.01), showing 2 simultaneous  PMID:27693354
- YGR219W: null, systematic mutation set, Significantly altered free amino acid profile (X^2- test adjusted p < 0.01), showing 3 simultaneous  PMID:27693354
- SYF2: null, systematic mutation set, Significantly altered free amino acid profile (X^2- test adjusted p < 0.01), showing 7 simultaneous  PMID:27693354
- TDA6: null, systematic mutation set, Significantly altered free amino acid profile (X^2- test p < 0.01) PMID:27693354
- CTF19: null, systematic mutation set, Significantly altered free amino acid profile (X^2- test p < 0.01) PMID:27693354
- YJR114W: null, systematic mutation set, Significantly altered free amino acid profile (X^2- test adjusted p < 0.01), showing 4 simultaneous  PMID:27693354
- BGL2: null, systematic mutation set, Significantly altered free amino acid profile (X^2- test p < 0.01), showing 1 simultaneous amino aci PMID:27693354
- MDM34: null, systematic mutation set, Significantly altered free amino acid profile (X^2- test adjusted p < 0.01), showing 4 simultaneous  PMID:27693354
- DEF1: null, systematic mutation set, Significantly altered free amino acid profile (X^2- test adjusted p < 0.01), showing 2 simultaneous  PMID:27693354
- YCR006C: null, systematic mutation set, Significantly altered free amino acid profile (X^2- test adjusted p < 0.01), showing 3 simultaneous  PMID:27693354
- MID1: null, systematic mutation set, Significantly altered free amino acid profile (X^2- test p < 0.01), showing 1 simultaneous amino aci PMID:27693354
- KIN1: null, systematic mutation set, Significantly altered free amino acid profile (X^2- test p < 0.01) PMID:27693354
- BIO2: null, systematic mutation set, Significantly altered free amino acid profile (X^2- test p < 0.01), showing 1 simultaneous amino aci PMID:27693354
- RPS0B: null, systematic mutation set, Significantly altered free amino acid profile (X^2- test p < 0.01) PMID:27693354
- SWI6: null, systematic mutation set, Significantly altered free amino acid profile (X^2- test adjusted p < 0.01), showing 4 simultaneous  PMID:27693354
- ORM2: null, systematic mutation set, Significantly altered free amino acid profile (X^2- test p < 0.01), showing 1 simultaneous amino aci PMID:27693354
- VTC4: null, systematic mutation set, Significantly altered free amino acid profile (X^2- test p < 0.01) PMID:27693354
- DIT2: null, systematic mutation set, Significantly altered free amino acid profile (X^2- test adjusted p < 0.01), showing 2 simultaneous  PMID:27693354
- YNL324W: null, systematic mutation set, Significantly altered free amino acid profile (X^2- test adjusted p < 0.01), showing 4 simultaneous  PMID:27693354
- RPS7A: null, systematic mutation set, Significantly altered free amino acid profile (X^2- test p < 0.01), showing 1 simultaneous amino aci PMID:27693354
- PHB2: null, systematic mutation set, Significantly altered free amino acid profile (X^2- test p < 0.01) PMID:27693354
- FLC1: null, systematic mutation set, Significantly altered free amino acid profile (X^2- test adjusted p < 0.01), showing 2 simultaneous  PMID:27693354
- RPS11B: null, systematic mutation set, Significantly altered free amino acid profile (X^2- test p < 0.01) PMID:27693354
- ILV6: null, systematic mutation set, Significantly altered free amino acid profile (X^2- test adjusted p < 0.01), showing 5 simultaneous  PMID:27693354
- YGL088W: null, systematic mutation set, Significantly altered free amino acid profile (X^2- test p < 0.01) PMID:27693354
- RPS21A: null, systematic mutation set, Significantly altered free amino acid profile (X^2- test p < 0.01) PMID:27693354
- SDS3: null, systematic mutation set, Significantly altered free amino acid profile (X^2- test p < 0.01) PMID:27693354
- UBA4: null, systematic mutation set, Significantly altered free amino acid profile (X^2- test adjusted p < 0.01), showing 3 simultaneous  PMID:27693354
- SOD2: null, systematic mutation set, Significantly altered free amino acid profile (X^2- test p < 0.01), showing 1 simultaneous amino aci PMID:27693354
- IRC13: null, systematic mutation set, Significantly altered free amino acid profile (X^2- test p < 0.01) PMID:27693354
- GZF3: null, systematic mutation set, Significantly altered free amino acid profile (X^2- test p < 0.01), showing 1 simultaneous amino aci PMID:27693354
- IPK1: null, systematic mutation set, Significantly altered free amino acid profile (X^2- test adjusted p < 0.01), showing 7 simultaneous  PMID:27693354
- PRC1: null, systematic mutation set, Significantly altered free amino acid profile (X^2- test adjusted p < 0.01), showing 2 simultaneous  PMID:27693354
- PDX1: null, systematic mutation set, Significantly altered free amino acid profile (X^2- test adjusted p < 0.01), showing 10 simultaneous PMID:27693354
- COA2: null, systematic mutation set, Significantly altered free amino acid profile (X^2- test p < 0.01), showing 1 simultaneous amino aci PMID:27693354
- RPP1B: null, systematic mutation set, Significantly altered free amino acid profile (X^2- test adjusted p < 0.01), showing 3 simultaneous  PMID:27693354
- OCA5: null, systematic mutation set, Significantly altered free amino acid profile (X^2- test p < 0.01) PMID:27693354
- YMR242W-A: null, systematic mutation set, Significantly altered free amino acid profile (X^2- test p < 0.01), showing 1 simultaneous amino aci PMID:27693354
- BRO1: null, systematic mutation set, Significantly altered free amino acid profile (X^2- test p < 0.01), showing 1 simultaneous amino aci PMID:27693354
- HBS1: null, systematic mutation set, Significantly altered free amino acid profile (X^2- test p < 0.01) PMID:27693354
- UBP14: null, systematic mutation set, Significantly altered free amino acid profile (X^2- test p < 0.01) PMID:27693354
- UBR2: null, systematic mutation set, Significantly altered free amino acid profile (X^2- test p < 0.01), showing 1 simultaneous amino aci PMID:27693354
- BFR1 (Bfr1p): null, systematic mutation set, Significantly altered free amino acid profile (X^2- test adjusted p < 0.01), showing 5 simultaneous  PMID:27693354
- SAM1: null, systematic mutation set, Significantly altered free amino acid profile (X^2- test p < 0.01), showing 1 simultaneous amino aci PMID:27693354
- VPS20: null, systematic mutation set, Significantly altered free amino acid profile (X^2- test adjusted p < 0.01), showing 5 simultaneous  PMID:27693354
- GPA1: null, systematic mutation set, Significantly altered free amino acid profile (X^2- test p < 0.01), showing 1 simultaneous amino aci PMID:27693354
- GET2: null, systematic mutation set, Significantly altered free amino acid profile (X^2- test adjusted p < 0.01), showing 2 simultaneous  PMID:27693354
- VPS33: null, systematic mutation set, Significantly altered free amino acid profile (X^2- test p < 0.01), showing 1 simultaneous amino aci PMID:27693354
- DID4: null, systematic mutation set, Significantly altered free amino acid profile (X^2- test p < 0.01) PMID:27693354
- SNF5: null, systematic mutation set, Significantly altered free amino acid profile (X^2- test adjusted p < 0.01), showing 3 simultaneous  PMID:27693354
- YNL198C: null, systematic mutation set, Significantly altered free amino acid profile (X^2- test adjusted p < 0.01), showing 3 simultaneous  PMID:27693354
- CYC7: null, systematic mutation set, Significantly altered free amino acid profile (X^2- test p < 0.01), showing 1 simultaneous amino aci PMID:27693354
- NGL1 (RNA exonuclease): null, systematic mutation set, Significantly altered free amino acid profile (X^2- test adjusted p < 0.01), showing 3 simultaneous  PMID:27693354
- BCL1: null, systematic mutation set, Significantly altered free amino acid profile (X^2- test p < 0.01) PMID:27693354
- MRPL9: null, systematic mutation set, Significantly altered free amino acid profile (X^2- test adjusted p < 0.01), showing 2 simultaneous  PMID:27693354
- FYV1: null, systematic mutation set, Significantly altered free amino acid profile (X^2- test adjusted p < 0.01), showing 2 simultaneous  PMID:27693354
- RPN10: null, systematic mutation set, Significantly altered free amino acid profile (X^2- test p < 0.01) PMID:27693354
- YDL041W: null, systematic mutation set, Significantly altered free amino acid profile (X^2- test p < 0.01), showing 1 simultaneous amino aci PMID:27693354
- SWC7: null, systematic mutation set, Significantly altered free amino acid profile (X^2- test p < 0.01), showing 1 simultaneous amino aci PMID:27693354
- PTC1: null, systematic mutation set, Significantly altered free amino acid profile (X^2- test adjusted p < 0.01), showing 6 simultaneous  PMID:27693354
- TOS1: null, systematic mutation set, Significantly altered free amino acid profile (X^2- test p < 0.01), showing 1 simultaneous amino aci PMID:27693354
- SNF11: null, systematic mutation set, Significantly altered free amino acid profile (X^2- test p < 0.01), showing 1 simultaneous amino aci PMID:27693354
- CWH41: null, systematic mutation set, Significantly altered free amino acid profile (X^2- test p < 0.01), showing 1 simultaneous amino aci PMID:27693354
- ADE17: null, systematic mutation set, Significantly altered free amino acid profile (X^2- test adjusted p < 0.01), showing 6 simultaneous  PMID:27693354
- ARD1: null, systematic mutation set, Significantly altered free amino acid profile (X^2- test adjusted p < 0.01), showing 2 simultaneous  PMID:27693354
- MTF1: null, systematic mutation set, Significantly altered free amino acid profile (X^2- test adjusted p < 0.01), showing 3 simultaneous  PMID:27693354
- MRPL3: null, systematic mutation set, Significantly altered free amino acid profile (X^2- test p < 0.01), showing 1 simultaneous amino aci PMID:27693354
- YMR315W: null, systematic mutation set, Significantly altered free amino acid profile (X^2- test p < 0.01), showing 1 simultaneous amino aci PMID:27693354
- GEP4: null, systematic mutation set, Significantly altered free amino acid profile (X^2- test adjusted p < 0.01), showing 5 simultaneous  PMID:27693354
- PIN3: null, systematic mutation set, Significantly altered free amino acid profile (X^2- test p < 0.01), showing 1 simultaneous amino aci PMID:27693354
- YPL229W: null, systematic mutation set, Significantly altered free amino acid profile (X^2- test adjusted p < 0.01), showing 8 simultaneous  PMID:27693354
- EMC10: null, systematic mutation set, Significantly altered free amino acid profile (X^2- test p < 0.01) PMID:27693354
- AIM39: null, systematic mutation set, Significantly altered free amino acid profile (X^2- test adjusted p < 0.01), showing 9 simultaneous  PMID:27693354
- FIN1: null, systematic mutation set, Significantly altered free amino acid profile (X^2- test adjusted p < 0.01), showing 4 simultaneous  PMID:27693354
- URN1: null, systematic mutation set, Significantly altered free amino acid profile (X^2- test adjusted p < 0.01), showing 3 simultaneous  PMID:27693354
- CMI7: null, systematic mutation set, Significantly altered free amino acid profile (X^2- test p < 0.01) PMID:27693354
- MIP6 (Mip6p): null, systematic mutation set, Significantly altered free amino acid profile (X^2- test p < 0.01) PMID:27693354
- NAT3: null, systematic mutation set, Significantly altered free amino acid profile (X^2- test adjusted p < 0.01), showing 3 simultaneous  PMID:27693354
- YOR072W: null, systematic mutation set, Significantly altered free amino acid profile (X^2- test p < 0.01) PMID:27693354
- IMH1 (Imh1p): null, systematic mutation set, Significantly altered free amino acid profile (X^2- test p < 0.01), showing 1 simultaneous amino aci PMID:27693354
- ROD1: null, systematic mutation set, Significantly altered free amino acid profile (X^2- test adjusted p < 0.01), showing 4 simultaneous  PMID:27693354
- SCJ1: null, systematic mutation set, Significantly altered free amino acid profile (X^2- test p < 0.01) PMID:27693354
- CUS2: null, systematic mutation set, Significantly altered free amino acid profile (X^2- test p < 0.01) PMID:27693354
- NHP10: null, systematic mutation set, Significantly altered free amino acid profile (X^2- test adjusted p < 0.01), showing 2 simultaneous  PMID:27693354
- VPS21: null, systematic mutation set, Significantly altered free amino acid profile (X^2- test adjusted p < 0.01), showing 2 simultaneous  PMID:27693354
- HXT14: null, systematic mutation set, Significantly altered free amino acid profile (X^2- test p < 0.01) PMID:27693354
- UGO1: null, systematic mutation set, Significantly altered free amino acid profile (X^2- test adjusted p < 0.01), showing 5 simultaneous  PMID:27693354
- MRPL35 (mitochondrial 54S ribosomal protein mL38 MRPL35): null, systematic mutation set, Significantly altered free amino acid profile (X^2- test p < 0.01), showing 1 simultaneous amino aci PMID:27693354
- MRPL15: null, systematic mutation set, Significantly altered free amino acid profile (X^2- test adjusted p < 0.01), showing 3 simultaneous  PMID:27693354
- MGM1: null, systematic mutation set, Significantly altered free amino acid profile (X^2- test adjusted p < 0.01), showing 4 simultaneous  PMID:27693354
- BUD30: null, systematic mutation set, Significantly altered free amino acid profile (X^2- test adjusted p < 0.01), showing 4 simultaneous  PMID:27693354
- NFU1: null, systematic mutation set, Significantly altered free amino acid profile (X^2- test adjusted p < 0.01), showing 6 simultaneous  PMID:27693354
- NUP188: null, systematic mutation set, Significantly altered free amino acid profile (X^2- test adjusted p < 0.01), showing 2 simultaneous  PMID:27693354
- ATG20: null, systematic mutation set, Significantly altered free amino acid profile (X^2- test p < 0.01) PMID:27693354
- ETT1: null, systematic mutation set, Significantly altered free amino acid profile (X^2- test p < 0.01) PMID:27693354
- DIC1: null, systematic mutation set, Significantly altered free amino acid profile (X^2- test p < 0.01), showing 1 simultaneous amino aci PMID:27693354
- MDM12: null, systematic mutation set, Significantly altered free amino acid profile (X^2- test p < 0.01), showing 1 simultaneous amino aci PMID:27693354
- CDC50: null, systematic mutation set, Significantly altered free amino acid profile (X^2- test p < 0.01), showing 1 simultaneous amino aci PMID:27693354
- ACO2 (aconitate hydratase ACO2): null, systematic mutation set, Significantly altered free amino acid profile (X^2- test adjusted p < 0.01), showing 5 simultaneous  PMID:27693354
- YGL218W: null, systematic mutation set, Significantly altered free amino acid profile (X^2- test adjusted p < 0.01), showing 4 simultaneous  PMID:27693354
- LRG1: null, systematic mutation set, Significantly altered free amino acid profile (X^2- test p < 0.01) PMID:27693354
- SSA3: null, systematic mutation set, Significantly altered free amino acid profile (X^2- test p < 0.01) PMID:27693354
- ILM1 (Ilm1p): null, systematic mutation set, Significantly altered free amino acid profile (X^2- test adjusted p < 0.01), showing 3 simultaneous  PMID:27693354
- GRR1: null, systematic mutation set, Significantly altered free amino acid profile (X^2- test adjusted p < 0.01), showing 4 simultaneous  PMID:27693354
- PEX2: null, systematic mutation set, Significantly altered free amino acid profile (X^2- test adjusted p < 0.01), showing 2 simultaneous  PMID:27693354
- YOR041C: null, systematic mutation set, Significantly altered free amino acid profile (X^2- test p < 0.01), showing 1 simultaneous amino aci PMID:27693354
- PIB2: null, systematic mutation set, Significantly altered free amino acid profile (X^2- test adjusted p < 0.01), showing 3 simultaneous  PMID:27693354
- YLR235C: null, systematic mutation set, Significantly altered free amino acid profile (X^2- test p < 0.01), showing 1 simultaneous amino aci PMID:27693354
- MCH1: null, systematic mutation set, Significantly altered free amino acid profile (X^2- test adjusted p < 0.01), showing 2 simultaneous  PMID:27693354
- GAT2: null, systematic mutation set, Significantly altered free amino acid profile (X^2- test p < 0.01), showing 1 simultaneous amino aci PMID:27693354
- SET2: null, systematic mutation set, Significantly altered free amino acid profile (X^2- test p < 0.01) PMID:27693354
- SSA2: null, systematic mutation set, Significantly altered free amino acid profile (X^2- test p < 0.01), showing 1 simultaneous amino aci PMID:27693354
- BUB1: null, systematic mutation set, Significantly altered free amino acid profile (X^2- test p < 0.01), showing 1 simultaneous amino aci PMID:27693354
- RPL9B: null, systematic mutation set, Significantly altered free amino acid profile (X^2- test p < 0.01), showing 1 simultaneous amino aci PMID:27693354
- YBL062W: null, systematic mutation set, Significantly altered free amino acid profile (X^2- test p < 0.01) PMID:27693354
- PEP12: null, systematic mutation set, Significantly altered free amino acid profile (X^2- test adjusted p < 0.01), showing 6 simultaneous  PMID:27693354
- SKO1: null, systematic mutation set, Significantly altered free amino acid profile (X^2- test adjusted p < 0.01), showing 2 simultaneous  PMID:27693354
- MDR1: null, systematic mutation set, Significantly altered free amino acid profile (X^2- test p < 0.01) PMID:27693354
- MRPS35: null, systematic mutation set, Significantly altered free amino acid profile (X^2- test p < 0.01), showing 1 simultaneous amino aci PMID:27693354
- RPS18A: null, systematic mutation set, Significantly altered free amino acid profile (X^2- test p < 0.01), showing 1 simultaneous amino aci PMID:27693354
- TAF14: null, systematic mutation set, Significantly altered free amino acid profile (X^2- test adjusted p < 0.01), showing 7 simultaneous  PMID:27693354
- LEU4: null, systematic mutation set, Significantly altered free amino acid profile (X^2- test adjusted p < 0.01), showing 6 simultaneous  PMID:27693354
- SMP1: null, systematic mutation set, Significantly altered free amino acid profile (X^2- test p < 0.01), showing 1 simultaneous amino aci PMID:27693354
- RXT2: null, systematic mutation set, Significantly altered free amino acid profile (X^2- test p < 0.01) PMID:27693354
- LSB6: null, systematic mutation set, Significantly altered free amino acid profile (X^2- test p < 0.01) PMID:27693354
- URM1: null, systematic mutation set, Significantly altered free amino acid profile (X^2- test adjusted p < 0.01), showing 2 simultaneous  PMID:27693354
- VPS5: null, systematic mutation set, Significantly altered free amino acid profile (X^2- test adjusted p < 0.01), showing 6 simultaneous  PMID:27693354
- PAC10 (tubulin-binding prefolding complex subunit PAC10): null, systematic mutation set, Significantly altered free amino acid profile (X^2- test adjusted p < 0.01), showing 2 simultaneous  PMID:27693354
- HOS1: null, systematic mutation set, Significantly altered free amino acid profile (X^2- test p < 0.01), showing 1 simultaneous amino aci PMID:27693354
- YBL044W: null, systematic mutation set, Significantly altered free amino acid profile (X^2- test p < 0.01) PMID:27693354
- AMF1 (Amf1p): null, systematic mutation set, Significantly altered free amino acid profile (X^2- test adjusted p < 0.01), showing 2 simultaneous  PMID:27693354
- TSA1: null, systematic mutation set, Significantly altered free amino acid profile (X^2- test p < 0.01), showing 1 simultaneous amino aci PMID:27693354
- MCH4: null, systematic mutation set, Significantly altered free amino acid profile (X^2- test p < 0.01), showing 1 simultaneous amino aci PMID:27693354
- SIR4 (chromatin-silencing protein SIR4): null, systematic mutation set, Significantly altered free amino acid profile (X^2- test p < 0.01), showing 1 simultaneous amino aci PMID:27693354
- SLM5: null, systematic mutation set, Significantly altered free amino acid profile (X^2- test adjusted p < 0.01), showing 5 simultaneous  PMID:27693354
- CLA4: null, systematic mutation set, Significantly altered free amino acid profile (X^2- test p < 0.01) PMID:27693354
- SPT8: null, systematic mutation set, Significantly altered free amino acid profile (X^2- test adjusted p < 0.01), showing 6 simultaneous  PMID:27693354
- MIP1: null, systematic mutation set, Significantly altered free amino acid profile (X^2- test p < 0.01), showing 1 simultaneous amino aci PMID:27693354
- RPL34B (60S ribosomal protein eL34 RPL34B): null, systematic mutation set, Significantly altered free amino acid profile (X^2- test adjusted p < 0.01), showing 4 simultaneous  PMID:27693354
- AGP2: null, systematic mutation set, Significantly altered free amino acid profile (X^2- test adjusted p < 0.01), showing 3 simultaneous  PMID:27693354
- MRPS8: null, systematic mutation set, Significantly altered free amino acid profile (X^2- test adjusted p < 0.01), showing 3 simultaneous  PMID:27693354
- TMN3: null, systematic mutation set, Significantly altered free amino acid profile (X^2- test p < 0.01), showing 1 simultaneous amino aci PMID:27693354
- BRR1: null, systematic mutation set, Significantly altered free amino acid profile (X^2- test p < 0.01) PMID:27693354
- YDL012C: null, systematic mutation set, Significantly altered free amino acid profile (X^2- test p < 0.01), showing 1 simultaneous amino aci PMID:27693354
- RPP2B: null, systematic mutation set, Significantly altered free amino acid profile (X^2- test adjusted p < 0.01), showing 3 simultaneous  PMID:27693354
- PEX8: null, systematic mutation set, Significantly altered free amino acid profile (X^2- test adjusted p < 0.01), showing 2 simultaneous  PMID:27693354
- YEA6: null, systematic mutation set, Significantly altered free amino acid profile (X^2- test p < 0.01), showing 1 simultaneous amino aci PMID:27693354
- YVC1: null, systematic mutation set, Significantly altered free amino acid profile (X^2- test p < 0.01) PMID:27693354
- PUS5: null, systematic mutation set, Significantly altered free amino acid profile (X^2- test p < 0.01) PMID:27693354
- SNT1: null, systematic mutation set, Significantly altered free amino acid profile (X^2- test adjusted p < 0.01), showing 2 simultaneous  PMID:27693354
- UCC1: null, systematic mutation set, Significantly altered free amino acid profile (X^2- test adjusted p < 0.01), showing 3 simultaneous  PMID:27693354
- REI1: null, systematic mutation set, Significantly altered free amino acid profile (X^2- test adjusted p < 0.01), showing 2 simultaneous  PMID:27693354
- RGS2: null, systematic mutation set, Significantly altered free amino acid profile (X^2- test p < 0.01), showing 1 simultaneous amino aci PMID:27693354
- RPL1B: null, systematic mutation set, Significantly altered free amino acid profile (X^2- test p < 0.01), showing 1 simultaneous amino aci PMID:27693354
- SLX9: null, systematic mutation set, Significantly altered free amino acid profile (X^2- test p < 0.01), showing 1 simultaneous amino aci PMID:27693354
- SWF1 (palmitoyltransferase SWF1): null, systematic mutation set, Significantly altered free amino acid profile (X^2- test adjusted p < 0.01), showing 3 simultaneous  PMID:27693354
- GRX7: null, systematic mutation set, Significantly altered free amino acid profile (X^2- test p < 0.01), showing 1 simultaneous amino aci PMID:27693354
- YGL152C: null, systematic mutation set, Significantly altered free amino acid profile (X^2- test adjusted p < 0.01), showing 3 simultaneous  PMID:27693354
- PPR1: null, systematic mutation set, Significantly altered free amino acid profile (X^2- test p < 0.01) PMID:27693354
- SIL1: null, systematic mutation set, Significantly altered free amino acid profile (X^2- test adjusted p < 0.01), showing 3 simultaneous  PMID:27693354
- CMK1: null, systematic mutation set, Significantly altered free amino acid profile (X^2- test p < 0.01) PMID:27693354
- POC4: null, systematic mutation set, Significantly altered free amino acid profile (X^2- test p < 0.01) PMID:27693354
- IRC21: null, systematic mutation set, Significantly altered free amino acid profile (X^2- test p < 0.01) PMID:27693354
- URE2: null, systematic mutation set, Significantly altered free amino acid profile (X^2- test adjusted p < 0.01), showing 5 simultaneous  PMID:27693354
- YPT7: null, systematic mutation set, Significantly altered free amino acid profile (X^2- test adjusted p < 0.01), showing 8 simultaneous  PMID:27693354
- LFT1: null, systematic mutation set, Significantly altered free amino acid profile (X^2- test p < 0.01), showing 1 simultaneous amino aci PMID:27693354
- YPL119C-A (uncharacterized protein): null, systematic mutation set, Significantly altered free amino acid profile (X^2- test p < 0.01) PMID:27693354
- TPS1: null, systematic mutation set, Significantly altered free amino acid profile (X^2- test adjusted p < 0.01), showing 2 simultaneous  PMID:27693354
- MAF1: null, systematic mutation set, Significantly altered free amino acid profile (X^2- test p < 0.01) PMID:27693354
- RAD26: null, systematic mutation set, Significantly altered free amino acid profile (X^2- test p < 0.01), showing 1 simultaneous amino aci PMID:27693354
- GIM5: null, systematic mutation set, Significantly altered free amino acid profile (X^2- test adjusted p < 0.01), showing 4 simultaneous  PMID:27693354
- LEE1: null, systematic mutation set, Significantly altered free amino acid profile (X^2- test p < 0.01), showing 1 simultaneous amino aci PMID:27693354
- CKA2: null, systematic mutation set, Significantly altered free amino acid profile (X^2- test adjusted p < 0.01), showing 4 simultaneous  PMID:27693354
- HHY1: null, systematic mutation set, Significantly altered free amino acid profile (X^2- test adjusted p < 0.01), showing 12 simultaneous PMID:27693354
- FPR1: null, systematic mutation set, Significantly altered free amino acid profile (X^2- test adjusted p < 0.01), showing 2 simultaneous  PMID:27693354
- CUR1: null, systematic mutation set, Significantly altered free amino acid profile (X^2- test p < 0.01) PMID:27693354
- PXP2: null, systematic mutation set, Significantly altered free amino acid profile (X^2- test adjusted p < 0.01), showing 3 simultaneous  PMID:27693354
- LOA1: null, systematic mutation set, Significantly altered free amino acid profile (X^2- test adjusted p < 0.01), showing 3 simultaneous  PMID:27693354
- RPS17B: null, systematic mutation set, Significantly altered free amino acid profile (X^2- test adjusted p < 0.01), showing 5 simultaneous  PMID:27693354
- INO1: null, systematic mutation set, Significantly altered free amino acid profile (X^2- test adjusted p < 0.01), showing 2 simultaneous  PMID:27693354
- END3: null, systematic mutation set, Significantly altered free amino acid profile (X^2- test p < 0.01) PMID:27693354
- YOL107W (uncharacterized protein): null, systematic mutation set, Significantly altered free amino acid profile (X^2- test adjusted p < 0.01), showing 2 simultaneous  PMID:27693354
- DOA1: null, systematic mutation set, Significantly altered free amino acid profile (X^2- test p < 0.01) PMID:27693354
- IRC25: null, systematic mutation set, Significantly altered free amino acid profile (X^2- test p < 0.01), showing 1 simultaneous amino aci PMID:27693354
- ELP4: null, systematic mutation set, Significantly altered free amino acid profile (X^2- test adjusted p < 0.01), showing 2 simultaneous  PMID:27693354
- CTP1 (Ctp1p): null, systematic mutation set, Significantly altered free amino acid profile (X^2- test p < 0.01) PMID:27693354
- STI1: null, systematic mutation set, Significantly altered free amino acid profile (X^2- test p < 0.01) PMID:27693354
- SSB2: null, systematic mutation set, Significantly altered free amino acid profile (X^2- test p < 0.01), showing 1 simultaneous amino aci PMID:27693354
- TOP1: null, systematic mutation set, Significantly altered free amino acid profile (X^2- test adjusted p < 0.01), showing 7 simultaneous  PMID:27693354
- SHY1: null, systematic mutation set, Significantly altered free amino acid profile (X^2- test p < 0.01), showing 1 simultaneous amino aci PMID:27693354
- LAG2: null, systematic mutation set, Significantly altered free amino acid profile (X^2- test p < 0.01), showing 1 simultaneous amino aci PMID:27693354
- GCV3: null, systematic mutation set, Significantly altered free amino acid profile (X^2- test adjusted p < 0.01), showing 12 simultaneous PMID:27693354
- MAP1: null, systematic mutation set, Significantly altered free amino acid profile (X^2- test adjusted p < 0.01), showing 9 simultaneous  PMID:27693354
- RPS16A: null, systematic mutation set, Significantly altered free amino acid profile (X^2- test adjusted p < 0.01), showing 3 simultaneous  PMID:27693354
- GUF1: null, systematic mutation set, Significantly altered free amino acid profile (X^2- test p < 0.01) PMID:27693354

Parent terms: is a chemical compound accumulation: abnormal
